Organism: Homo sapiens
Source: Enrichr library Rummagene signatures
Set type: gene sets mined from supplementary tables of open-access papers
Resource: https://rummagene.com/

Labelled up (221):
OASL, TAS2R50, CC2D2A, GLB1L3, FAM25C, TNFSF12, BCAR3, ABCB4, TNFSF12-TNFSF13, RGS18, ABCB5, CEACAM5, SLCO4C1, LBH, PIGR, PLEKHH2, SIGLEC16, OR52M1, FOSB, PLEKHN1, ABI3, LRG1, APOL6, SP140L, RTL5,
SP140, LAG3, EFEMP1, CFH, MX2, NFAM1, S1PR2, RPRM, PHLDA2, KIF5A, SLAMF8, MINPP1, SIGLEC10, STAG3, AQP1, RNF24, LY86, FCMR, TNFAIP2, DAPK2, PCDH1, TBX18, GPR68, MAN1C1, RIN3,
FSCN1, CYP1B1, SIGLEC6, SASH3, PCSK5, MRC1, SCIMP, ITGAX, TAS2R45, IGSF5, IRF9, ISG20, HIC1, CEACAM16, PALLD, FAM25G, IFI44, CEACAM1, CEACAM7, MYO1D, IFIT1B, TAS2R20, TCTN2, IFI44L, IFITM2,
MYL2, SCARF1, HDAC9, BATF3, PARP9, IRAG1, IFI27L1, NR1D2, KIT, IFITM1, DMAC1, NUTM2G, ARHGAP22, APOC1, ENTPD1, HMOX1, CCR7, TAS2R46, SIGLEC14, AIF1, GPR35, TAS2R30, STRC, ATP8B4, VSIG4,
ADGRL3, CTRB2, THBD, IFI27L2, TGM5, EMP2, SOWAHB, PSG7, CCRL2, CD40, EMP1, ASGR2, SIGLEC11, ACP3, NUTM2D, CTRB1, HELZ2, MPZL2, CST7, GPR34, PPP1R18, ADORA3, MMP12, CLEC4A, STRCP1,
SIGLEC5, ZNF366, CA6, ENPP1, CIB4, CALCRL, FGR, MS4A6A, ECPAS, CD244, GHRL, CEACAM6, PSG1, NKG7, FAM25A, ITGB1BP1, ISG15, STYK1, EPSTI1, ZBTB46, DHRS3, ABHD8, BFSP2, ERO1B, TAS2R33,
GALM, MARCHF1, CYP2S1, ARSJ, IFIT1, PTPRK, KIAA1549, AIFM3, NUTM2A, CLCN4, SLC37A2, POLL, EEIG2, ARMC3, ARL13A, CD6, NUTM2E, KRT83, SAMD9L, HDX, H2AJ, ASB2, MX1, NQO2, DAAM2,
PSG9, SYCE3, IGF1, NGFR, CFP, HIVEP3, TPTE, IL18BP, HNMT, RTL6, PSG4, CD33, FCRL6, IFI27, ITGAM, DYNLRB2, RTN4R, NUTM2F, OAS2, PKIB, MYOM1, ASGR1, GFRA2, TPTE2, ARMC2,
PSG8, IGFN1, NUTM2B, SPACA3, TAS2R36, TAS2R31, ACVRL1, TAS2R19, TAS2R43, PSG3, GATA4, MS4A6E, HRH3, PSG6, IFITM3, S100A3, FOS, LFNG, BIN1, TENT5A, RPL3L

Set: PMC6458132-41467 2019 9710 MOESM4 ESM.xlsx-Sheet1-Supplementary Data 1 List Of Up-Regulated Genes And Down-Regulated Genes In RUNX2 KD-CAL-1 Cells
Study: PMC6458132
